Gene list: Diarrhea MP:0005036
Species: Mus musculus
Database: Enrichr library MGI Mammalian Phenotype Level 4 2024
Set type: genes associated with a phenotype
Resource: http://www.informatics.jax.org/

Genes (40):
- Ace2 (angiotensin converting enzyme 2)
- B3gnt6 (UDP-GlcNAc:betaGal beta-1,3-N-acetylglucosaminyltransferase 6)
- Cacnb4 (calcium channel, voltage-dependent, beta 4 subunit)
- Ccr2 (C-C motif chemokine receptor 2)
- Elf3 (E74-like factor 3)
- Epcam (epithelial cell adhesion molecule)
- Foxp3 (forkhead box P3)
- Gatm (glycine amidinotransferase (L-arginine:glycine amidinotransferase))
- Gpa33 (glycoprotein A33 transmembrane)
- Gsdmd (gasdermin D)
- Gucy2c (guanylate cyclase 2c)
- Il2 (interleukin 2)
- Il2ra (interleukin 2 receptor, alpha chain)
- Itpkb (inositol 1,4,5-trisphosphate 3-kinase B)
- Jak3 (Janus kinase 3)
- Khdrbs2 (KH domain containing, RNA binding, signal transduction associated 2)
- Krt8 (keratin 8)
- Lif (leukemia inhibitory factor)
- Map3k8 (mitogen-activated protein kinase kinase kinase 8)
- Mir139 (microRNA 139)
- Mlxipl (MLX interacting protein-like)
- Mmp7 (matrix metallopeptidase 7)
- Muc13 (mucin 13, epithelial transmembrane)
- Muc2 (mucin 2)
- Myo5b (myosin VB)
- Nfil3 (nuclear factor, interleukin 3, regulated)
- Nfkb1 (nuclear factor of kappa light polypeptide gene enhancer in B cells 1, p105)
- Nkx2-3 (NK2 homeobox 3)
- Nlrp6 (NLR family, pyrin domain containing 6)
- Nlrp9b (NLR family, pyrin domain containing 9B)
- Pcsk1 (proprotein convertase subtilisin/kexin type 1)
- Prkdc (protein kinase, DNA activated, catalytic polypeptide)
- Ptpn2 (protein tyrosine phosphatase, non-receptor type 2)
- Ptprc (protein tyrosine phosphatase receptor type C)
- Rab8a (RAB8A, member RAS oncogene family)
- Reln (reelin)
- Slc26a3 (solute carrier family 26, member 3)
- Slc9a3 (solute carrier family 9 (sodium/hydrogen exchanger), member 3)
- Trpv5 (transient receptor potential cation channel, subfamily V, member 5)
- Tvp23b (trans-golgi network vesicle protein 23B)
